# iron ion transport

Organism: Homo sapiens
Source: Gene Ontology annotations
Aspect: biological process
Evidence codes: IBA biological aspect of ancestor; IDA direct assay; IEA electronic annotation; IGI genetic interaction; IMP mutant phenotype; ISS sequence or structural similarity; NAS non-traceable author statement

The directed movement of iron (Fe) ions into, out of or within a cell, or between cells, by means of some agent such as a transporter or pore.

Genes annotated directly (10):
- LTF (lactotransferrin): involved in, IBA
- SLC11A1 (solute carrier family 11 member 1): involved in, IMP PMID:16510578; IDA PMID:9730978; IEA
- FTH1 (ferritin heavy chain 1): involved in, IEA; IBA
- SLC41A2 (solute carrier family 41 member 2): involved in, ISS; IEA
- TF (transferrin): involved in, IGI with TFR2 PMID:18353247; IDA PMID:9465039; IEA; IBA
- TFR2 (transferrin receptor 2): involved in, NAS PMID:10409623
- SLC11A2 (solute carrier family 11 member 2): involved in, IDA PMID:12734107; IDA PMID:17293870; IDA PMID:18082289
- MELTF (melanotransferrin): involved in, IMP PMID:7556058; IBA
- TTYH1 (tweety family member 1): involved in, NAS PMID:10950931
- TFRC (transferrin receptor): involved in, IDA PMID:7556058

Genes annotated directly: involved in, IEA (4):
- FTH1P19 (ferritin heavy chain 1 pseudogene 19)
- FTHL17 (ferritin heavy chain like 17)
- FTL (ferritin light chain)
- FTMT (ferritin mitochondrial)

Further genes annotated to more specific terms (29):
ABCC5, SLC25A37, FLVCR2, SLC46A1, ABCB7, FLVCR1, MCOLN1, SLC25A28, CYBRD1, LMTK2, SLC39A8, SLC48A1, LCN2, SLC40A1, MMGT1, CLTC, ARHGAP1, HPX, SLC39A14, SCARA5, B2M, MCOLN2, DNM2, REP15, SLC22A17,
ABCB6, PGRMC2, RAB11B, HFE

Identifier: GO:0006826
Synonyms: iron transport
Parent terms: is a transition metal ion transport
Child terms with annotated genes: iron import into cell (6); transferrin transport (11); iron ion transmembrane transport (16); iron coordination entity transport (11)
